GO term: diphthine-ammonia ligase activity
Species: Xenopus tropicalis
Database: Gene Ontology annotations
Description: Catalysis of the reaction: ATP + diphthine + NH4 = ADP + diphthamide + H+ + phosphate.
Identifier: GO:0017178
Parent terms: is a acid-ammonia (or amide) ligase activity
Aspect: molecular function
Evidence codes: IBA biological aspect of ancestor; IEA electronic annotation

Genes annotated directly (1):
- dph6 (diphthamine biosynthesis 6): enables, IEA; IBA
